Organism: Candidozyma auris
Source: Gene Ontology annotations
Aspect: molecular function
Evidence codes: IEA electronic annotation

Genes annotated directly (2):
- B9J08_000895: enables, IEA
- CJI97_000913: enables, IEA

GO term: racemase and epimerase activity, acting on carbohydrates and derivatives
Catalysis of a reaction that alters the configuration of one or more chiral centers in a carbohydrate molecule.
Identifier: GO:0016857
Parent terms: is a racemase and epimerase activity
